Organism: Mus musculus
Source: MSigDB 2026.2.Mm, Reactome pathways

Members (123):
Cd3g, Fcgr1, Ighg1, Ighg2c, Ighg3, Ighv1-11, Ighv1-12, Ighv1-15, Ighv1-16, Ighv1-18, Ighv1-19, Ighv1-20, Ighv1-22, Ighv1-23, Ighv1-24, Ighv1-26, Ighv1-31, Ighv1-34, Ighv1-36, Ighv1-37, Ighv1-39, Ighv1-4, Ighv1-42, Ighv1-43, Ighv1-47,
Ighv1-49, Ighv1-5, Ighv1-50, Ighv1-52, Ighv1-53, Ighv1-54, Ighv1-55, Ighv1-56, Ighv1-58, Ighv1-59, Ighv1-61, Ighv1-62-2, Ighv1-62-3, Ighv1-63, Ighv1-64, Ighv1-66, Ighv1-67, Ighv1-69, Ighv1-7, Ighv1-71, Ighv1-72, Ighv1-74, Ighv1-75, Ighv1-76, Ighv1-77,
Ighv1-78, Ighv1-80, Ighv1-81, Ighv1-82, Ighv1-84, Ighv1-85, Ighv1-9, Ighv11-1, Ighv11-2, Ighv12-3, Ighv14-1, Ighv14-2, Ighv14-3, Ighv14-4, Ighv15-2, Ighv3-1, Ighv3-3, Ighv3-4, Ighv3-5, Ighv3-6, Ighv3-8, Ighv4-1, Ighv5-12, Ighv5-12-4, Ighv5-16,
Ighv5-2, Ighv5-4, Ighv5-6, Ighv5-9, Ighv5-9-1, Ighv8-11, Ighv8-12, Ighv8-13, Ighv8-2, Ighv8-4, Ighv8-5, Ighv8-6, Ighv8-8, Ighv8-9, Igkv1-131, Igkv1-132, Igkv1-133, Igkv1-135, Igkv1-35, Igkv11-125, Igkv12-98, Igkv13-84, Igkv13-85, Igkv15-103, Igkv17-121,
Igkv18-36, Igkv2-109, Igkv2-137, Igkv20-101-2, Igkv8-21, Iglc1, Iglc2, Igll1, Pik3ca, Pik3cb, Pik3r1, Pik3r2, Pla2g6, Plcg1, Plcg2, Pld2, Pld3, Pld4, Plpp4, Plpp5, Prkcd, Prkce, Syk

Set: REACTOME_ROLE_OF_PHOSPHOLIPIDS_IN_PHAGOCYTOSIS
Role of phospholipids in phagocytosis
Exact source: R-MMU-2029485
